Organism: Bos taurus
Source: Gene Ontology annotations
Aspect: biological process
Evidence codes: IBA biological aspect of ancestor; IEA electronic annotation

Genes annotated directly (1):
- EFHB (EF-hand domain family member B): involved in, IBA; IEA

Further genes annotated to more specific terms (16):
- ACTN3 (actinin alpha 3)
- ATP2B4 (ATPase plasma membrane Ca2+ transporting 4)
- C28H10orf71 (chromosome 28 C10orf71 homolog)
- CHP1 (calcineurin like EF-hand protein 1)
- CHP2 (calcineurin like EF-hand protein 2)
- CIB1 (calcium and integrin binding 1)
- DYRK2 (dual specificity tyrosine phosphorylation regulated kinase 2)
- FHL2 (four and a half LIM domains 2)
- GSK3B (glycogen synthase kinase 3 beta)
- HOMER3 (homer scaffold protein 3)
- IGF1 (insulin like growth factor 1)
- LMCD1 (LIM and cysteine rich domains 1)
- MYOZ2 (myozenin 2)
- PTBP1 (polypyrimidine tract binding protein 1)
- RCAN1 (regulator of calcineurin 1)
- SLC9A1 (solute carrier family 9 member A1)

GO term: regulation of calcineurin-NFAT signaling cascade
Any process that modulates the frequency, rate or extent of the calcineurin-NFAT signaling cascade.
Identifier: GO:0070884
Synonyms: regulation of calcineurin-NFAT signalling cascade
Parent terms: is a regulation of calcineurin-mediated signaling
Regulates: regulates calcineurin-NFAT signaling cascade
Child terms with annotated genes: negative regulation of calcineurin-NFAT signaling cascade (9); positive regulation of calcineurin-NFAT signaling cascade (7)
